extracellular negative regulation of signal transduction
Canis lupus familiaris, Gene Ontology annotations

Any negative regulation of signal transduction that takes place in extracellular region.

Identifier: GO:1900116
Synonyms: down regulation of signal transduction in extracellular region; down-regulation of signal transduction in extracellular region; downregulation of signal transduction in extracellular region; negative regulation of signaling pathway in extracellular region; negative regulation of signalling pathway in extracellular region
Parent terms: is a negative regulation of signal transduction; is a extracellular regulation of signal transduction
Aspect: biological process
Evidence codes: IEA electronic annotation

Genes annotated directly (1):
- ZNF653 (zinc finger protein 653): involved in, IEA
